# MP_ABNORMAL_LIPOPROTEIN_LEVEL

Organism: Mus musculus
Source: MSigDB 2026.2.Mm, Mammalian Phenotype Ontology

any anomaly in the concentrations of any complex or compound containing both lipid and protein, are important components of biological membranes and myelin, and participate in lipid transport

Members (531):
Lipa, Crygs, Ostm1, Abca7, Wdr45, Dbn1, Wdr53, Pex3, Nxn, Apoa2, Kctd1, Nipa1, Hsf2bp, Palm, Mecp2, Ntf5, Ltbp1, Lcat, Smpd1, Pitpnc1, Entr1, Alg8, Trim56, Tmem87b, Nr2c2,
Cblif, Ttc28, Ppil3, Zfand6, Gpam, Mocos, Fam81b, Ap2a2, Nab1, Ntrk2, Dars2, Rab43, Nab2, Heca, Clps, Lcn2, Abca8b, Wdr47, Lipg, Cebpa, Fbxo9, Pdzk1, Elmod2, Tmem42, Bbs4,
Rnf25, Ppard, Ms4a4d, Ltk, Pon2, Alg9, Plvap, Bhmt, Serpinb2, Nr0b1, Trpm1, Gpr146, Fndc7, Larp1, Dusp26, Rab5a, Tyk2, Zfp175, Cenpo, Camsap3, Kash5, Rgs4, Gda, Bcorl1, Uox,
Tm6sf2, Aqp3, Pom121l2, Prkab1, Map3k10, Tnip1, Soat2, Aqp1, Trim8, Kics2, Atg4b, Hnf4a, Col6a3, Aldoc, Mgat4b, Kif13b, Wrap53, Pacrg, Fgf10, Sptbn1, Cyp17a1, Marchf9, Akap9, Pdgfra, Zc3h13,
Slc38a2, Tmem163, Baz1b, Zfp182, Pcdhb13, Ydjc, Prkra, Rnf130, Lrba, Trmt10a, Fgf20, Cyb561, Duoxa2, Slc10a3, Rbl2, Fmo5, Park7, Prlhr, Snx8, Anapc15, Fstl1, Dusp7, Slc29a3, Pcsk5, Glra4,
Slc46a3, Hilpda, Trip13, Ccdc92, Ahrr, Lonp1, Optn, Mia2, Pigh, Elmod1, Apobec1, Aspm, Peak1, Far2, Alox5, Lep, Gpihbp1, Fhip2b, Atp11c, Dnase2b, Eps15, Ggps1, Usp47, Nr0b2, Ldlr,
Tmem203, Pgcka1, Adss2, Grm3, Cdc42, Cyp19a1, Kat2b, Tmprss15, Rab3gap2, Ngdn, Serf1, Fgl1, Fam234b, Il12a, Adipor2, Irs2, Ceacam23, Samd1, Snx6, Krtcap2, Nsun2, Gemin4, Plekhf2, Cps1, Cfap119,
Wdr27, Rhpn1, Chd7, Pltp, Fam186b, Tbx22, Tuft1, Esco1, Ncoa3, Malrd1, Edem1, Lactb, Hells, Il2ra, Dicer1, Smc6, Apol6, Alms1, Adipor1, Duox2, Baat, Mettl16, Atp13a3, Sorbs2, Acsl5,
Serpina12, Acads, Ldlrap1, Tmem41b, Sec16b, Gc, Rad1, Slc24a4, Dbnl, Foxa1, Apoe, Apoa1, Slc5a5, Ska2, Tnks, Lmod3, Apoa5, Elk4, Aspn, Gimap6, Apoc2, Galnt11, Cbx6, Scarb1, Dsg1c,
Hikeshi, Krt34, Plxnc1, Clock, Tmem205, Ampd2, Ptcd3, Pnpla2, Ctsa, Snx15, Snx5, Pkn2, Cav1, Cib2, Micos13, Cspg4, Wdr41, Emcn, Gpr82, Sik3, Rnf14, Mtor, Ces1g, Anp32b, Col18a1,
Lipc, Ywhab, Apob, Pemt, Ffar4, Smyd2, Arrb2, Agtr2, Ccl9, Miga2, Rfc1, Gcgr, Atad2b, Slc25a21, Nras, Zfp532, Adcy2, Abhd14a, Ercc8, Dhrs7b, Krt7, Rars2, P2ry13, Rmrp, Abcc6,
Abcc2, Csmd3, Gm20646, Ghr, Tlr2, Abcb4, Brwd1, Ct45a, Elovl5, Nelfcd, Eif4e3, Sstr1, Or9g4, Flvcr2, Bbs9, Shh, Nodal, Csnk1g3, Padi3, Acsm3, Dntt, Pon3, Susd6, Col4a5, Ppara,
Apom, Mta3, Pdyn, Arhgap22, Otud6a, Actb, Wnt4, Ak4, Rora, Sag, Ccdc93, Firrm, Stx2, Trappc9, Lmna, Cyp27a1, Ncapd3, Mir33, Atp10a, Sar1b, Mttp, Hr, Prr5, Acot11, Uts2,
Lpin1, Ube3b, Hif1an, Acan, Cxcl9, Rexo2, Dcun1d3, Slc16a2, Angptl4, Rnf145, Rbm14, Dnmt3a, C1qtnf2, 1700008P02Rik, Yae1d1, Lmf1, Tmem51, Pcsk9, Apmap, Plaat1, Csnk2a2, Ilrun, Mogat2, Hbs1l, Abcg2,
Zfp787, Lncenc1, Echdc1, Pgam5, Slc3a1, Atp8b1, Ldha, Nisch, Phf8, Tchp, Tbl1xr1, Sla2, Adamts16, Ubiad1, Sirt3, Oca2, Ptgis, Pex2, Nos3, Hpn, Cracdl, Zfp558, Rec8, C4bp, Tnik,
Fgd4, Ncf1, Cd36, Lpl, Clcn1, Dym, Cenph, Cpe, Apoc4, Lepr, Lama5, Nsf, Vil1, Rnf180, Nr1h3, Stard4, Reg3g, Sidt2, E130308A19Rik, Gulo, Btbd9, Ndst3, Fam161a, Scp2, Fto,
Gfpt1, Kcne3, Cmklr2, Bhlhe40, Mbtps1, Pla2g12b, Npc1l1, Lpp, Vps33b, Angptl3, S2bpcox16, Slc9a9, Galnt2, Bmal1, Morc2a, Ehmt1, Tbc1d10a, Spryd3, Soat1, Becn1, Fbf1, Smc5, Plac9, Mta1, Tm9sf4,
Tex261, Pah, Abca1, Cacng3, Hspa5, Lyn, Fam117b, Sdc1, Elk3, Cdca8, Npy5r, Tecr, Tial1, Trh, Cox10, Mgst1, Esr1, Mettl6, Med23, Prkar2b, Irgm1, C1qtnf1, Txnip, Dusp16, Cdk12,
Ppp5c, Ces1d, Lrp6, Rbpj, Llgl2, Nr1d1, Atad3a, Krtap17-1, Pon1, Myzap, Sec14l2, Zmym4, Wdtc1, Arv1, Aldh2, Taf2, Tnfsf4, Cyp7a1, Eftud2, Irs1, Il13, Pdcd6ip, Apoa4, Mcu, Saa3,
Rab36, Fa2h, Resp18, Chrna7, Mir122, Sox17, Ccdc77, Shkbp1, Enc1, Rapsn, Bscl2, Lrrk1, Ptpn23, Rapgef3, Mdk, Tmem87a, Apof, Hsd11b1, Aifm3, Rundc1, Rnf10, Zzef1, Setd1a, Sox21, Lrp5,
Zfp84, Etv6, Ankrd11, Dennd5b, Impact, Dgkk, St18, Nrxn1, Rpia, Orm2, Pcsk2, Cybrd1, Lrig3, Gpr12, Tmem129, Sec24a, Pycr2, C2cd4b, Kit, Tars3, Brd7, Usp11, Apoc3, Oxtr, Coa3,
Atxn7l2, Gt(ROSA)26Sor, Samd4, Zbtb24, Slc2a8, Tmem9b

Exact source: MP:0010329
